# Human alphaherpesvirus 2 DNA replication origin-binding helicase (gene: UL9)

Organism: Homo sapiens
Source: Enrichr library Virus-Host PPI P-HIPSTer 2020
Set type: human proteins that interact, or are predicted to interact, with a virus or viral protein
Resource: http://phipster.org/

Genes (60):
DHX9, PTK2B, DDX3X, APP, DDX25, DDX52, STAT3, DYNLL1, MAGOHB, RBL2, DDX24, SMARCA4, YWHAZ, EIF4A1, DDX6, DDX56, BAG3, GRB2, ELAVL1, PAICS, EZR, EIF4A3, DDX49, ESR1, YWHAB,
YWHAE, PTK2, DDX10, VCP, YWHAH, DDX47, DDX55, DYNLL2, SMARCA5, BRCA1, MAGOH, NUP214, EIF4A2, DDX4, DDX5, YWHAQ, PABPC1, ARRB2, MDM2, DDX41, SRC, EIF4G3, DDX27, DNAL4, YWHAG,
STAT1, DDX23, RB1, DDX18, CFTR, ATM, RBL1, DDX42, PDCD4, SFN
